Organism: Homo sapiens
Source: Gene Ontology annotations
Aspect: biological process
Evidence codes: IBA biological aspect of ancestor; IDA direct assay; IEA electronic annotation; IGI genetic interaction; IMP mutant phenotype; ISS sequence or structural similarity

Genes annotated directly (23):
- MIR503 (microRNA 503): involved in, IGI with NGFR PMID:26268439
- NUS1 (NUS1 dehydrodolichyl diphosphate synthase subunit): involved in, IMP (occurs in endothelial cell of umbilical vein; part of vascular endothelial growth factor signaling pathway) PMID:28602162
- MIR146A (microRNA 146a): involved in, IDA (results in division of endothelial cell of umbilical vein) PMID:27121396
- MIR21 (microRNA 21): acts upstream of, IDA (occurs in endothelial cell of umbilical vein) PMID:30106099
- MIR23A (microRNA 23a): involved in, IGI with RNAcentral:URS0000183BED_9606 (occurs in endothelial cell of umbilical vein; part of cellular response to vascular endothelial growth factor stimulus) PMID:21536891
- MIR27A (microRNA 27a): involved in, IGI with RNAcentral:URS000059311D_9606 (occurs in endothelial cell of umbilical vein; part of cellular response to vascular endothelial growth factor stimulus) PMID:21536891
- PPP1R16B (protein phosphatase 1 regulatory subunit 16B): involved in, IMP (occurs in glomerular endothelial cell) PMID:25007873
- MIRLET7B (microRNA let-7b): acts upstream of, IDA PMID:28159509
- MIR10A (microRNA 10a): involved in, IGI with RNAcentral:URS000058760A_9606 (occurs in endothelial cell of umbilical vein; happens during cellular response to vascular endothelial growth factor stimulus) PMID:22955733
- MIR126 (microRNA 126): involved in, IDA (occurs in endothelial cell of umbilical vein) PMID:28124060; IDA (results in division of endothelial cell of umbilical vein) PMID:28065883; ISS
- GATA2 (GATA binding protein 2): involved in, IMP (occurs in endothelial cell of umbilical vein) PMID:27780851
- MIR27B (microRNA 27b): involved in, IGI with RNAcentral:URS00003B95DA_9606 (occurs in endothelial cell of umbilical vein; part of cellular response to vascular endothelial growth factor stimulus) PMID:21536891; IDA (part of cellular response to vascular endothelial growth factor stimulus) PMID:22184411
- APLNR (apelin receptor): involved in, ISS; IEA
- MIR101-1 (microRNA 101-1): involved in, IDA (results in division of endothelial cell of umbilical vein) PMID:24844779
- HMOX1 (heme oxygenase 1): involved in, IGI with RNAcentral:URS00001230A0_9606 (results in division of endothelial cell of umbilical vein) PMID:24844779
- MIR10B (microRNA 10b): involved in, IGI with RNAcentral:URS000016D2D4_9606 (occurs in endothelial cell of umbilical vein; happens during cellular response to vascular endothelial growth factor stimulus) PMID:22955733
- APELA (apelin receptor early endogenous ligand): involved in, ISS
- JCAD (junctional cadherin 5 associated): involved in, IMP PMID:28705794; IBA
- MIR132 (microRNA 132): involved in, IDA (results in division of endothelial cell of umbilical vein) PMID:28065883
- MIR487B (microRNA 487b): involved in, IDA (occurs in endothelial cell of umbilical vein) PMID:25660232
- FGFBP1 (fibroblast growth factor binding protein 1): involved in, IDA (results in division of endothelial cell of umbilical vein) PMID:27121396
- AGTR1 (angiotensin II receptor type 1): involved in, IGI with RNAcentral:URS0000338542_9606 (results in division of endothelial cell of umbilical vein) PMID:25850724
- VEGFA (vascular endothelial growth factor A): acts upstream of, IMP (occurs in endothelial cell of umbilical vein) PMID:30106099 | involved in, IGI with RNAcentral:URS00001230A0_9606 (results in division of endothelial cell of umbilical vein) PMID:24844779

Complexes and other annotated entities (1):
- hsa-miR-23b-3p: involved in, IGI with RNAcentral:URS00005540D2_9606 (occurs in endothelial cell of umbilical vein; part of cellular response to vascular endothelial growth factor stimulus) PMID:21536891

GO term: positive regulation of blood vessel endothelial cell proliferation involved in sprouting angiogenesis
Any process that activates or increases the frequency, rate or extent of blood vessel endothelial cell proliferation involved in sprouting angiogenesis.
Identifier: GO:1903589
Synonyms: up regulation of blood vessel endothelial cell proliferation involved in sprouting angiogenesis; up-regulation of blood vessel endothelial cell proliferation involved in sprouting angiogenesis; upregulation of blood vessel endothelial cell proliferation involved in sprouting angiogenesis
Parent terms: is a positive regulation of endothelial cell proliferation; is a regulation of blood vessel endothelial cell proliferation involved in sprouting angiogenesis
Regulates: positively regulates blood vessel endothelial cell proliferation involved in sprouting angiogenesis
